# Prolonged somatosensory evoked potentials

Organism: Homo sapiens
Source: Human Phenotype Ontology gene annotations

Genes with this phenotype in their diseases (1):
- TBC1D24 (TBC1 domain family member 24): Rolandic epilepsy-paroxysmal exercise-induced dystonia-writer's cramp syndrome (OMIM:608105); Rolandic epilepsy-paroxysmal exercise-induced dystonia-writer's cramp syndrome (ORPHA:163727, frequent)

Identifier: HP:0007104
Parent terms: is a Abnormality of somatosensory evoked potentials
